Organism: Homo sapiens
Source: Alliance of Genome Resources disease annotations
Evidence codes: IAGP association of genotype and phenotype; IEA electronic annotation

Associated genes (6):
- AGK (acylglycerol kinase): implicated, IAGP
- SLC25A31 (solute carrier family 25 member 31): implicated via orthology, IEA based on PET9 (Sce)
- SLC25A4 (solute carrier family 25 member 4): implicated via orthology, IEA based on PET9 (Sce)
- SLC25A5 (solute carrier family 25 member 5): implicated via orthology, IEA based on PET9 (Sce)
- SLC25A6 (solute carrier family 25 member 6): implicated via orthology, IEA based on PET9 (Sce)
- TIMM29 (translocase of inner mitochondrial membrane 29): implicated via orthology, IEA based on Timm29 (Dme)

Disease: Sengers syndrome
A mitochondrial DNA depletion syndrome that is characterized by congenital cataracts, hypertrophic cardiomyopathy, skeletal myopathy, exercise intolerance, and lactic acidosis, but normal mental development, and has material basis in autosomal recessive inheritance of homozygous or compound heterozygous mutation in the acylglycerol kinase gene on chromosome 7q34.
Identifier: DOID:0080132
Synonyms: cataract and cardiomyopathy; mitochondrial DNA depletion syndrome 10; mitochondrial DNA depletion syndrome 10 (cardiomyopathic type); MTDPS10
Parent terms: is a cardiomyopathy; is a autosomal recessive disease; is a mitochondrial DNA depletion syndrome; is a cataract
